# regulation of signal transduction (GO:0009966)

Organism: Mus musculus
Source: miEAA, GO Annotations indirect mature

microRNAs (97):
mmu-let-7b-5p, mmu-miR-1187, mmu-miR-1195, mmu-miR-1198-5p, mmu-miR-126a-3p, mmu-miR-126a-5p, mmu-miR-128-3p, mmu-miR-129-1-3p, mmu-miR-129-2-3p, mmu-miR-129-5p, mmu-miR-136-5p, mmu-miR-145a-5p, mmu-miR-149-5p, mmu-miR-15a-5p, mmu-miR-17-5p, mmu-miR-181a-5p, mmu-miR-181d-5p, mmu-miR-1896, mmu-miR-18a-5p, mmu-miR-1930-5p, mmu-miR-1931, mmu-miR-199a-3p, mmu-miR-19b-3p, mmu-miR-1b-5p, mmu-miR-210-3p,
mmu-miR-223-3p, mmu-miR-24-3p, mmu-miR-26a-5p, mmu-miR-27a-3p, mmu-miR-27b-3p, mmu-miR-291a-5p, mmu-miR-291b-5p, mmu-miR-296-5p, mmu-miR-298-5p, mmu-miR-29b-3p, mmu-miR-301b-3p, mmu-miR-3064-5p, mmu-miR-3082-5p, mmu-miR-3085-3p, mmu-miR-3087-3p, mmu-miR-3089-5p, mmu-miR-30a-5p, mmu-miR-30b-5p, mmu-miR-30c-5p, mmu-miR-30d-5p, mmu-miR-30e-5p, mmu-miR-3113-5p, mmu-miR-324-3p, mmu-miR-328-3p, mmu-miR-329-3p,
mmu-miR-340-5p, mmu-miR-342-3p, mmu-miR-3470b, mmu-miR-34b-5p, mmu-miR-362-3p, mmu-miR-362-5p, mmu-miR-377-3p, mmu-miR-384-5p, mmu-miR-450b-5p, mmu-miR-452-5p, mmu-miR-465a-5p, mmu-miR-465b-5p, mmu-miR-465c-5p, mmu-miR-466a-5p, mmu-miR-466b-3p, mmu-miR-466c-3p, mmu-miR-466d-5p, mmu-miR-466e-5p, mmu-miR-466f-3p, mmu-miR-466i-3p, mmu-miR-466i-5p, mmu-miR-466k, mmu-miR-466l-5p, mmu-miR-466m-3p, mmu-miR-466n-3p,
mmu-miR-466n-5p, mmu-miR-466o-3p, mmu-miR-466p-3p, mmu-miR-466p-5p, mmu-miR-467f, mmu-miR-503-5p, mmu-miR-5098, mmu-miR-511-3p, mmu-miR-541-5p, mmu-miR-590-3p, mmu-miR-592-5p, mmu-miR-665-3p, mmu-miR-669f-3p, mmu-miR-669m-3p, mmu-miR-669n, mmu-miR-709, mmu-miR-758-3p, mmu-miR-759, mmu-miR-7b-5p, mmu-miR-804, mmu-miR-9-5p, mmu-miR-98-5p
